# ZIM2 (zinc finger imprinted 2)

Organism: Homo sapiens
Source: ChEA3, GTEx co-expression library
Content: the 300 genes whose expression follows the factor's most closely across GTEx samples

Co-expressed genes (300):
SPATA7, ALMS1, RGS22, PRC1-AS1, LRRD1, SPMIP4, EPHA6, SPATA12, CCDC89, FNDC8, RFPL3S, EFCAB6, DRICH1, GSG1, CFAP97D1, CCDC70, PROCA1, LEMD1, C16orf82, GTSF1L, PWRN1, DRC5, TEKT3, BANF2, CIMIP2A,
TSPAN16, IQCF1, TRIML1, SLIT1-AS1, FSCN3, GALNTL5, ACTL7A, TEKT5, ZC3H11D, TBC1D21, SRRM5, FIMP1, GARIN3, WBP2NL, CRISP2, ACSBG2, ODF2, OAZ3, CNBD2, SAXO5, CST13P, LINC00635, SPATA20, CIMIP4, TPPP2,
LARGE-AS1, SAXO1, MIR670HG, TTC23L, FSCB, TTLL8, GARIN5B, UBQLN3, PLCZ1, UBL4B, CSMD2-AS1, BPIFA3, CCT8L2, IQCF3, FBXO39, LINC01350, FBXO24, PWRN2, GAPDHS, DBIL5P, LINC01539, PHACTR2-AS1, KLHL10, ZFAND4, LINC00927,
CCIN, ODF1, TEX53, TSKS, ACTRT2, SPATA46, SPPL2C, GARIN2, CCDC196, SPMIP3, NT5C1B, PGK2, SPATA31E1, CCDC185, ASB17, ACTL9, TEX38, LINC01304, PITPNM2-AS1, SPATA31G1, RGSL1, SPATA6, GARIN1B, C10orf62, TMEM270,
SPEM2, TXNDC2, CCDC27, CALR3, TCP11, RIBC1, RNF148, GRK4, DDI1, IQCF2, TEX44, SMCP, IGSF11-AS1, MACROD2-AS1, ADAM29, MISFA, IRGC, SUN3, EQTN, TMCO5A, C20orf141, BOD1L2, TEX46, CRACD, DNAJC5B,
SPEM1, ADAD1, TMEM210, C8orf74, SPMAP2, LINC01760, FAM230I, TMCO2, PRSS55, SMKR1, TEX35, ZBTB20, KIF2B, CCDC136, PRR30, PDCL2, CAPZA3, DAB1-AS1, TBATA, RNF151, CEP295NL, TULP2, SPATA42, NSUN4, CBY2,
SPMIP5, UBE2U, C9orf153, LINC00616, DNAJB8, C3orf22, UBQLNL, AKAP3, SLFNL1, SPATA21, HMGB4, LRRC9, TEX56P, SPATA3, ADAM21, DCC, LINC00710, FAM217A, STPG3, MROH7, TNP1, PRSS37, ZBTB20-AS1, SPACA7, LINC00347,
PRSS54, LYZL1, TEX55, LINC02583, GARIN5A, ZNRF4, TMEM239, C1orf185, LINC02395, LINC01500, GPR135, FTMT, CASC16, TRIM42, LRRC27, TTLL2, SOX30, VWA3B, SUN5, SPATA19, TEX26, C10orf120, SPATA31F1, MBD3L1, FAM221B,
CCDC63, TEX36, FAM186B, LYZL2, PDZD9, CABYR, ABHD1, RNF133, GOT1L1, DEUP1, TRIM36, CIB4, CYLC2, CPA5, TEX36-AS1, C5orf52, CAGE1, TBC1D28, TSBP1, HSPA1L, GABRG3-AS1, ERICH2, SMG7-AS1, LRTM3, CCDC7,
CCDC182, LELP1, LINC01553, C4orf51, ALKBH3-AS1, TEKTL1, LRRC74A, CIMIP6, MARCHF11, ACRV1, H1-7, FANCD2OS, TSGA13, TPD52L3, CRPPA-AS1, PIPSL, C11orf65, ABCA17P, PP2D1, NUPR2, LINC01095, SPACA1, BTG4, CCDC116, PPP1R2B,
CATSPERT, CLPB, LIAT1, PMFBP1, PRSS58, SEPTIN12, ACTL7B, DHX57, LINC02492, HEATR4, SPACA4, SPATS1, SPATA31D5P, FGF14-AS1, MEIOC, ACTRT3, TTLL13, LINC01676, TTC29, GOLGA2P9, TLE4, MROH5, FGF14-IT1, SPACA3, DSCR9,
PRRX2-AS1, CFAP184, LINC01498, PRM1, LYZL4, SSMEM1, LRRC18, C9orf43, SPATA31J1, CFAP100-DT, GARIN4, C16orf96, CIBAR1, ACTL10, C11orf42, IQCN, SPAM1, DNAI7, LRRC72, IZUMO2, CHCT1, TSGA10IP, FAM186A, STKLD1, INSL6
